Organism: Homo sapiens
Source: miEAA, miRWalk GO mature

microRNAs (42):
hsa-let-7b-5p hsa-let-7e-5p hsa-miR-1-3p hsa-miR-100-5p hsa-miR-106b-5p hsa-miR-124-3p hsa-miR-125b-5p hsa-miR-130a-3p hsa-miR-146a-5p hsa-miR-149-5p hsa-miR-153-3p hsa-miR-155-5p hsa-miR-16-5p hsa-miR-17-5p hsa-miR-186-5p hsa-miR-192-5p hsa-miR-204-5p hsa-miR-20a-5p hsa-miR-26a-5p hsa-miR-26b-5p hsa-miR-30a-5p hsa-miR-30c-5p hsa-miR-320a-3p hsa-miR-330-5p hsa-miR-335-5p
hsa-miR-339-5p hsa-miR-34a-5p hsa-miR-378a-3p hsa-miR-423-5p hsa-miR-4326 hsa-miR-433-3p hsa-miR-484 hsa-miR-503-5p hsa-miR-590-3p hsa-miR-615-3p hsa-miR-7-5p hsa-miR-9-5p hsa-miR-92a-3p hsa-miR-92b-3p hsa-miR-93-5p hsa-miR-98-5p hsa-miR-99a-3p

microRNA set: GO0031623 receptor internalization
